# pericardial cavity

Organism: Danio rerio
Source: FishEnrichr library Phenotype GeneRIF Predicted zscore
Set type: genes predicted for the term from their co-expression with genes already linked to it

Genes (69):
- abrab (actin binding Rho activating protein b)
- adgrg1 (adhesion G protein-coupled receptor G1)
- aldh8a1 (aldehyde dehydrogenase 8 family, member A1)
- amh (anti-Mullerian hormone)
- avpr1ab (arginine vasopressin receptor 1Ab)
- capzb (capping actin protein of muscle Z-line subunit beta)
- caspa (caspase a)
- cav1 (caveolin 1)
- cavin1b (caveolae associated protein 1b)
- ccl25b (C-C motif chemokine ligand 25b)
- cdh5 (cadherin 5)
- cdx1b (caudal type homeobox 1 b)
- cebp1 (CCAAT/enhancer binding protein (C/EBP) 1)
- cebpa (CCAAT enhancer binding protein alpha)
- cfl1l (cofilin 1 (non-muscle), like)
- clint1a (clathrin interactor 1a)
- cnn2 (calponin 2)
- crb3a (crumbs cell polarity complex component 3a)
- csrp1a (cysteine and glycine rich protein 1a)
- cxcl12a (C-X-C motif chemokine ligand 12a)
- cxcr4b (C-X-C motif chemokine receptor 4b)
- cyp17a1 (cytochrome P450 family 17 subfamily A member 1)
- dhh (desert hedgehog signaling molecule)
- dll4 (delta like canonical Notch ligand 4)
- ednraa (endothelin receptor type Aa)
- egfra (epidermal growth factor receptor a (erythroblastic leukemia viral (v-erb-b) oncogene homolog, avian))
- erg (ETS transcription factor ERG)
- fgf24 (fibroblast growth factor 24)
- gadd45aa (growth arrest and DNA damage inducible alpha a)
- gna13a (G protein subunit alpha 13a)
- gpr183a (G protein-coupled receptor 183a)
- heg1 (heart development protein with EGF like domains 1)
- hoxc9a (homeobox C9a)
- il6st (interleukin 6 cytokine family signal transduce)
- kdr (kinase insert domain receptor (a type III receptor tyrosine kinase))
- kdrl (kinase insert domain receptor like)
- klf2a (KLF transcription factor 2a)
- klf2b (KLF transcription factor 2b)
- ldb2a (LIM domain binding 2a)
- lef1 (lymphoid enhancer binding factor 1)
- mespaa (mesoderm posterior aa)
- mmp25b (matrix metallopeptidase 25b)
- mpx (myeloid-specific peroxidase)
- mul2 (mitochondrial E3 ubiquitin protein ligase 2)
- musk (muscle, skeletal, receptor tyrosine kinase)
- myo1cb (myosin Ic, paralog b)
- myod1 (myogenic differentiation 1)
- notch1b (notch receptor 1b)
- notch2 (notch receptor 2)
- npsn (nephrosin)
- ppp3ca (protein phosphatase 3, catalytic subunit, alpha isozyme)
- rac2 (Rac family small GTPase 2)
- scinlb (scinderin like b)
- sele (selectin E)
- selp (selectin P)
- six1b (SIX homeobox 1b)
- smad3a (SMAD family member 3a)
- spi1b (Spi-1 proto-oncogene b)
- spns2 (SPNS lysolipid transporter 2, sphingosine-1-phosphate)
- srgap2 (SLIT-ROBO Rho GTPase activating protein 2)
- stac3 (SH3 and cysteine rich domain 3)
- tbx15 (T-box transcription factor 15)
- tfpi2 (tissue factor pathway inhibitor 2)
- tgfb1a (transforming growth factor, beta 1a)
- tie1 (tyrosine kinase with immunoglobulin-like and EGF-like domains 1)
- tmem88a (transmembrane protein 88 a)
- tnfrsf1a (tumor necrosis factor receptor superfamily, member 1a)
- twist1a (twist family bHLH transcription factor 1a)
- wasb (WASP actin nucleation promoting factor b)
